# age related macular degeneration 1

Organism: Rattus norvegicus
Source: Rat Genome Database disease ontology annotations
Evidence codes: ISO sequence orthology; ISS sequence or structural similarity

An age related macular degeneration associated with polymorphism in the hemicentin gene (HMCN1) on chromosome 1q25.3-q31.1.

Genes annotated directly (6):
- Apoe (apolipoprotein E): ISO from CTD; ISO from OMIM; ISO from ClinVar PMID:10432380
- C3 (complement C3): ISO from ClinVar PMID:25741868
- Cfhr1 (complement factor H-related 1): ISO from CTD; ISO from OMIM
- Cryba1 (crystallin, beta A1): ISS from MouseDO
- Hmcn1 (hemicentin 1): ISO from CTD; ISO from OMIM; ISO from ClinVar PMID:14570714
- Vldlr (very low density lipoprotein receptor): ISS from MouseDO

Identifier: DOID:0110014
Synonyms: age related maculopathy 1; ARMD1
Parent terms: is a age related macular degeneration
